# positive regulation of cell morphogenesis involved in differentiation

Organism: Mus musculus
Source: miEAA, miRPathDB GO Biological process mature

microRNAs (2):
mmu-miR-186-5p, mmu-miR-142a-5p
